Organism: Danio rerio
Source: Alliance of Genome Resources disease annotations
Evidence codes: IEA electronic annotation

Associated genes (1):
- mgme1 (mitochondrial genome maintenance exonuclease 1): implicated via orthology, IEA based on MGME1 (Hsa)

Disease: mitochondrial DNA depletion syndrome 11
A mitochondrial DNA depletion syndrome that is characterized by onset in childhood or adulthood of progressive external ophthalmoplegia (PEO), muscle weakness and atrophy, exercise intolerance, and respiratory insufficiency due to muscle weakness, and has material basis in autosomal recessive inheritance of homozygous mutation in the mitochondrial genome maintenance exonuclease 1 gene on chromosome 20p11.
Identifier: DOID:0080129
Synonyms: MGME1-related condition; MTDPS11; progressive external ophthalmoplegia-myopathy-emaciation syndrome
Parent terms: is a autosomal recessive disease; is a mitochondrial DNA depletion syndrome; is a ophthalmoplegia; is a mitochondrial myopathy
